Gene set: PMC4820104-pone.0152929.s021.docx-0-EPHA4 EPHA4
Species: Homo sapiens
Database: Enrichr library Rummagene kinases
Study: PMC4820104
Set type: gene sets mined from supplementary tables of open-access papers
Resource: https://rummagene.com/

Genes (35):
- CSH1 (chorionic somatomammotropin hormone 1)
- CSH2 (chorionic somatomammotropin hormone 2)
- CSHL1 (chorionic somatomammotropin hormone like 1)
- ETFA (electron transfer flavoprotein subunit alpha)
- ETFB (electron transfer flavoprotein subunit beta)
- EXOSC2 (exosome component 2)
- EXOSC7 (exosome component 7)
- FGA (fibrinogen alpha chain)
- FGB (fibrinogen beta chain)
- FGFR1 (fibroblast growth factor receptor 1)
- FMN2 (formin 2)
- FN1 (fibronectin 1)
- FRS2 (fibroblast growth factor receptor substrate 2)
- FYN (FYN proto-oncogene, Src family tyrosine kinase)
- GAS6 (growth arrest specific 6)
- GDF5 (growth differentiation factor 5)
- GH1 (growth hormone 1)
- GH2 (growth hormone 2)
- GHR (growth hormone receptor)
- GMNN (geminin DNA replication inhibitor)
- GNAI1 (G protein subunit alpha i1)
- GOLGA4 (golgin A4)
- GSPT1 (G1 to S phase transition 1)
- GSTM2 (glutathione S-transferase mu 2)
- GSTM3 (glutathione S-transferase mu 3)
- GUCY1A1 (guanylate cyclase 1 soluble subunit alpha 1)
- GUCY1B1 (guanylate cyclase 1 soluble subunit beta 1)
- H2AC4 (H2A clustered histone 4)
- H2AC8 (H2A clustered histone 8)
- H2AX (H2A.X variant histone)
- H2BC11 (H2B clustered histone 11)
- H2BC13 (H2B clustered histone 13)
- HEXA (hexosaminidase subunit alpha)
- HEXB (hexosaminidase subunit beta)
- HLA-DRA (major histocompatibility complex, class II, DR alpha)
